ACN
Homo sapiens, Harmonizome dataset COSMIC Cell Line Gene CNV Profiles

Set type: cell line
Association: gene-cell line associations by copy number variation of gene across cell lines
Measurement: copy number variation by microarray

High copy number (29):
FLJ40288, SNORD46, LINC00870, PLXNA4, RYBP, PODXL, KLF14, MIR29A, MIR29B1, MKLN1, TMF1, EOGT, ARL6IP5, TAFA4, LMOD3, UBA3, CHCHD3, MIR3136, FRMD4B, GBE1, TAFA1, PROK2, GXYLT2, MIR1284, GPR27,
EIF4E3, SHQ1, FOXP1, MITF

Low copy number (14):
- NAV1 (neuron navigator 1)
- MIR5191 (microRNA 5191)
- MIR1231 (microRNA 1231)
- SNORA63 (small nucleolar RNA, H/ACA box 63)
- HSPA7 (heat shock protein family A (Hsp70) member 7 (pseudogene))
- FCGR3B (Fc gamma receptor IIIb)
- FCGR2C (Fc gamma receptor IIc (gene/pseudogene))
- CPEB2 (cytoplasmic polyadenylation element binding protein 2)
- IMMP2L (inner mitochondrial membrane peptidase subunit 2)
- FCGR2B (Fc gamma receptor IIb)
- ZNF705A (zinc finger protein 705A)
- FAM66A (family with sequence similarity 66 member A)
- LOC649352 (ubiquitin carboxyl-terminal hydrolase 17-like protein 2-like)
- ALG1L2 (ALG1 chitobiosyldiphosphodolichol beta-mannosyltransferase like 2)
